# TCF15 (transcription factor 15)

Organism: Homo sapiens
Source: ChEA3 tissue library, fibroblast
Content: genes co-expressed with the factor in samples of this tissue

Co-expressed genes (300):
KDF1, CRIPTO, CCM2L, L1TD1, CRIP3, EPCAM, MYCN, CAMKV, TERF1, SBK1, NMRK2, VRTN, ANKRD18CP, MAL2, CRABP1, PPP1R1A, PTPN6, USP44, AIF1L, ZIC2, SINHCAF, SALL4, LIN28A, SYT6, CCDC88C,
SCG3, SEMA4D, SEPHS1, AP1M2, CXADR, ESRP1, CBX2, HSD11B2, DENND1C, SEMG1, YBX2, PHC1, TSTD1, CGNL1, IGF2BP1, VASH2, KCNQ2, NASP, CBLC, JPH1, PHF21B, CALB1, JARID2, MAP7, F11R,
NUDT10, HHLA1, PNMA3, UCMA, ZNF204P, RNF44, LIN28B, GRIP1, LARP7, SALL2, FGF19, SPINT1, SLC7A3, ABHD12B, NKAIN1, OTX2, AASS, FGFR2, ANKRD34B, EPHX3, FAM169A, N4BP3, TAFA4, RCOR2, GLDC,
PSIP1, TMEM125, TRIM71, RBM47, IQGAP2, WNK2, SNRPN, COBL, C13orf42, TTC9, NALF2, VANGL2, TUBB2B, CNTNAP2, GABRB3, CAMSAP3, LRRN1, PRSS45P, KCNK5, KLHL23, CD24, MAT1A, HRH3, MEX3A, AFDN,
ZFP42, LSR, ZIC3, POLR3G, LLGL2, FHDC1, RP11-83M16.4, RBPMS2, CNMD, PLEKHG4B, TUNAR, CTD-2537I9.19, RCC2, TC2N, CLDN7, ALPL, ARID3B, SEMA6A, CECR2, TDRP, KIF21B, CTSV, TRIM24, CLDN6, MARCKSL1,
PDZD4, VWDE, PIM2, ARHGEF16, KLKB1, TENT5B, LCK, CLN8, APELA, SORL1, ZSCAN10, GRIK5, FGFR4, HMGB3, FNBP1L, JADE1, HOOK1, STK26, ZNF423, SPTBN2, CHD7, CACNA1B, ADD2, RPL39L, FGFBP3,
GABRQ, STRBP, FBN3, UGT3A2, IGDCC3, RAB25, PROM1, NKX1-2, PRSS8, RIT2, PCDH1, BEND4, ITLN2, IGLON5, EPHA1, ANO9, DCAF12L1, COL9A3, LARGE2, PALM3, ESRP2, ENTREP2, ACTN3, RPS6KA1, B4GALNT3,
PRR36, CGN, WFDC2, GPC4, ACVR2B, CACNA2D2, PRKCG, IGSF21, MAPK4, PRM1, HSP90AB1, GAL3ST3, CACNG5, GALNT17, ALPK3, ZDHHC22, ANKRD24, NECTIN1, SMARCC1, SYT3, RP5-862P8.2, P2RY1, UNC13A, KRTCAP3, RAB17,
HLA-DPB2, PIK3R5, HESX1, NBEAL2, HCN4, ARHGAP4, WNK3, CDH3, GCNT2, PTPRZ1, DNMT3B, RAB11FIP4, CRYGEP, ENTREP1, ARFGEF3, GABRP, CYYR1, SLC2A3, CYP2S1, BNIP3P9, CUX2, NLGN4X, TET1, RASL11B, GRID2,
DUSP16, DAZL, CHST4, PRKCQ, PIF1, DSC2, RIMS4, CDC42BPG, PALD1, CDH1, TJP3, GPRIN2, PROKR1, PROKR2, JPH3, PRDM14, FXYD6, ARHGAP45, HTR7, POU2F1, CDK18, FRAT2, HIC2, ST6GAL1, PODXL,
SCGB3A2, CARD11, PRSS50, NLN, IGF2BP3, EPB41L4B, SET, LHFPL4, SOX13, SLC16A1, OVOL2, MBTD1, LAPTM4B, GLT1D1, LRRK1, NMU, NR6A1, ADGRG5, FABP6, FOXJ1, IGSF9B, LPCAT1, MT1H, WSCD1, PLA2G3,
LRATD2, COL26A1, IL17RD, SMPDL3B, LRRC61, MARK1, PPM1H, DLEU7, DSG2, TMEM151B, KIF26A, PDE7A, KDM1A, PAK1, GRB7, SPTSSB, RIMS3, NSUN7, GPR27, CELSR3, PLCH1, LINGO1, HPN, KIRREL2, CARMIL2
